GO term: complement component C3a receptor activity
Species: Sus scrofa
Database: Gene Ontology annotations
Description: Combining with the C3a product of the complement cascade and transmitting the signal from one side of the membrane to the other to initiate a change in cell activity.
Identifier: GO:0004876
Parent terms: is a complement receptor activity
Aspect: molecular function
Evidence codes: IEA electronic annotation

Genes annotated directly (1):
- C3AR1 (complement C3a receptor 1): enables, IEA
